Organism: Homo sapiens
Source: Enrichr library DSigDB
Set type: genes related to a drug: targets, kinase assay hits, perturbation signatures and literature links
Resource: http://tanlab.ucdenver.edu/DSigDB/DSigDBv1.0/

Genes (33):
IDH1, MTOR, CFTR, KDM4A, CHRM5, DRD2, CYP3A4, CYP2C9, MC4R, PLK1, PLA2G7, IDE, BCL2L11, PRNP, ATXN2, PPP5C, CYP2C19, DRD3, HSP90AA1, PPP1CA, TRPV1, ADAM17, TP53, NR5A2, MAPT,
TDP1, ADAM10, ALOX15, CYP1A2, NCOA3, DRD1, NR2F2, KDM4E

Gene list: N-Oleoyldopamine CTD 00004334
